Organism: Mus musculus (genes given as human orthologs)
Source: Harmonizome dataset MPO Gene-Phenotype Associations
Set type: phenotype
Association: gene-phenotype associations from phenotyping studies of knockout mice
Measurement: association by various assays depending on phenotype

Genes (22):
- BCL11B (BCL11 transcription factor B)
- BIRC6 (baculoviral IAP repeat containing 6)
- BRAF (B-Raf proto-oncogene, serine/threonine kinase)
- COPS6 (COP9 signalosome subunit 6)
- DNMT3B (DNA methyltransferase 3 beta)
- FAIM (Fas apoptotic inhibitory molecule)
- IL15RA (interleukin 15 receptor subunit alpha)
- ING1 (inhibitor of growth family member 1)
- KIFAP3 (kinesin associated protein 3)
- NHEJ1 (non-homologous end joining factor 1)
- PNP (purine nucleoside phosphorylase)
- RNF8 (ring finger protein 8)
- RORC (RAR related orphan receptor C)
- RUNX1 (RUNX family transcription factor 1)
- ST14 (ST14 transmembrane serine protease matriptase)
- STAT3 (signal transducer and activator of transcription 3)
- STUB1 (STIP1 homology and U-box containing protein 1)
- TP53 (tumor protein p53)
- TP73 (tumor protein p73)
- TRAF2 (TNF receptor associated factor 2)
- TWSG1 (twisted gastrulation BMP signaling modulator 1)
- USP4 (ubiquitin specific peptidase 4)

Gene set: increased thymocyte apoptosis
increase in the number of immature T cells located in the thymus that are undergoing programmed cell death (Mammalian Phenotype Ontology, MP_0009541)
Link: http://www.informatics.jax.org/searches/Phat.cgi?id=MP:0009541
